# BAY-8400

Organism: Homo sapiens
Source: Probes & Drugs

Targets (8):
- ATR (ATR checkpoint kinase): inhibitor; biochemical pActivity 6.4
- PRKDC (protein kinase, DNA-activated, catalytic subunit): inhibitor; biochemical pActivity 7.09; cellular pActivity 7.16
- MTOR (mechanistic target of rapamycin kinase): biochemical pActivity 5.72
- ATM (ATM serine/threonine kinase): inhibitor; biochemical pActivity 4.71; cellular pActivity 4.71
- CYP3A4 (cytochrome P450 family 3 subfamily A member 4): biochemical pActivity 4.82
- PIK3CB (phosphatidylinositol-4,5-bisphosphate 3-kinase catalytic subunit beta): inhibitor; biochemical pActivity 6.93
- SERPINA2 (serpin family A member 2 (gene/pseudogene)): cellular pActivity 5.63
- ATRIP (ATR interacting protein): cellular pActivity 6.41
